Set: pigment granule
Species: Homo sapiens
Database: Harmonizome dataset COMPARTMENTS Curated Protein Localization Evidence Scores
Description: A small, subcellular membrane-bounded vesicle containing pigment and/or pigment precursor molecules. Pigment granule biogenesis is poorly understood, as pigment granules are derived from multiple sources including the endoplasmic reticulum, coated vesicles, lysosomes, and endosomes. (Gene Ontology, GO_0048770)
Set type: cellular component
Association: protein-cellular component associations by integrating evidence from manual literature curation
Measurement: association by literature curation

Genes (58):
HPS4 PDIA3 PDIA4 PDIA6 RAB1A CCT4 SDCBP SLC3A2 CD63 PMEL HSP90B1 ATP1A1 DNAJC5 ATP6V1B2 CNP SLC2A1 SLC1A5 RPN1 HSPA8 PDCD6IP RAB35 HSP90AA1 MLANA HSP90AB1 ANXA11
TPP1 FLOT1 GNA13 RAN ITGB3 ITGB1 PPIB TMEM33 CTSD OCA2 RAB27A GCHFR GPR143 ATP6V0A1 CANX GPNMB MMP14 GGH ERP29 SLC24A5 DCT TYR SYTL2 RAB38 RAB32
SYTL1 TH TYRP1 RAB17 LAMP1 MYO7A MYRIP MYO5A
